Organism: Rattus norvegicus
Source: miEAA, GO Annotations indirect mature

microRNAs (2):
rno-miR-34a-3p rno-miR-34a-5p

microRNA set: collecting duct development (GO:0072044)
